Organism: Homo sapiens
Source: DrugCentral

Targets (4):
- FGFR4 (fibroblast growth factor receptor 4): inhibitor; pIC50 7.52; kinase
- FGFR3 (fibroblast growth factor receptor 3): inhibitor; mechanism of action; pIC50 9; kinase
- FGFR2 (fibroblast growth factor receptor 2): inhibitor; mechanism of action; pIC50 9.3; kinase
- FGFR1 (fibroblast growth factor receptor 1): inhibitor; mechanism of action; pIC50 9.4; kinase

Compound: pemigatinib
